# PRAME (PRAME nuclear receptor transcriptional regulator)

Organism: Homo sapiens
Source: ChIP-Atlas target genes
Method: ChIP-seq peaks within 1 kb of the transcription start site, averaged over public experiments; at most 1,000 genes are listed

Genes ranked by mean peak score (1000):
EGR1, KATNB1, SP2, TEPSIN, NDUFAF8, ATP5F1B, TMEM94, LRCH4, FBXO24, SPATC1L, MPND, DNM2, ALKBH7, MAP3K14, ZSWIM6, EVI5L, PRR14, SLC25A25, NAIF1, CDK12, MTRNR2L2, PROSER3, HSPB6, MTRNR2L8, NUP214,
HMGCS1, TRAF2, TOP2A, OSBP, TMEM160, ZSWIM1, XAB2, TMEM217, TBC1D22B, TANGO2, ARVCF, NLK, CIC, PSMD4, PSMD5, FAAP24, CEP89, HNRNPC, EIF2AK3, MTFR2, MED24, ZSWIM4, PRRC2B, ZNF77, KLHDC10,
FLAD1, MPV17L2, KHSRP, HDGFL2, STIP1, RAD51AP2, SLX1B, SLX1A, BOLA2B, BOLA2, CNOT1, P4HB, YJU2, CENPA, MAF1, HBP1, DENR, RSPH14, STOM, DOLPP1, ZSWIM3, ACOT8, RAB5B, SP1, RBM27,
SDF2L1, PXMP4, GPR108, RFWD3, ANKHD1-EIF4EBP3, ANKHD1, BOLA2-SMG1P6, KDM4B, SCNM1, LYSMD1, DDA1, ZNF691, METTL17, HYCC1, CNPY3, TOP3B, DGCR8, TCERG1, NCDN, KIAA0319L, RHPN1, PHPT1, MTMR12, STK40, SPC25,
ABCB8, ZNF555, TRAFD1, CALR3, C19orf44, SARNP, ORMDL2, ERCC2, RBM48, PEX1, RAB3A, ENSA, KAT7, H2AZ2, ACTB, STRIP1, CCDC61, ACTL6A, RFX1, CNOT3, FDFT1, BABAM1, RBM42, EXOC4, RPS7,
COPZ1, ZBTB4, POLR2A, MTOR, ANAPC5, ARHGEF1, CDC23, TYK2, TUT1, FBH1, ANKRD16, AP2S1, MTRNR2L9, PRRG2, NOSIP, MRPL40, HIRA, CEP131, IARS1, KAT6B, SIRT2, NFKBIB, TUBB4B, PRKACA, SHKBP1,
MACO1, SNRPF, ZNF687, CHCHD6, TRMT2A, RANBP1, INTS3, PRAME, CAMTA1, LAMTOR4, P2RX6, ILF2, HIKESHI, CHLSN, UBR2, TMEM209, RECQL, JPT1, GOLT1B, STT3A, TICRR, KCNAB2, YIPF3, POLR1C, HGS,
ARL16, GLCCI1, ERCC6L2, LOC100289561, DDX39A, DCAF7, BCAS3, C6orf89, TOM1, G3BP1, C19orf53, ZSCAN32, ZNF174, KLHL20, WDR70, TPCN1, PCBP2, MED15, DRC10, GTF2H3, EIF2B1, LIN37, KIF1B, ZNF574, CELF3,
SMG8, OS9, CKAP5, YIPF2, TIMM29, MTR, KCTD2, ATP5PD, ARL17B, ARL17A, PODNL1, MAFA, DCAF15, CHMP4B, PGP, SSNA1, NFYC, ANAPC2, AP2A1, PABPN1, TBC1D10B, MYL11, KMT5C, RND1, SKA2,
SF3B6, PRR11, NEK10, FAM228B, SNX17, EIF2B4, CWC25, SNRPE, DSTYK, NRL, DCAF11, DROSHA, C5orf22, HACL1, BTD, HMGCR, TDRKH, ABCA7, SPAG7, ZBTB45, SUPT5H, NUDT13, MTRNR2L10, DDX23, TTC16,
PTRH1, CYB5B, ZNF564, ZMAT2, TMEM161A, AP3M2, ARID4A, ACAP2, TOMM40, SRP9, IRF3, GP1BB, BCL2L12, ARRDC4, CDC5L, TOM1L2, SF3B5, DRC3, TMEM101, TSNAXIP1, RANBP10, MRPL24, SPRTN, EXOC8, IBTK,
FAM204A, YPEL1, VPS33A, RAD51B, CRKL, SLC25A42, RBBP5, MAPK14, TBL3, GALK2, COPS2, POC5, MLH1, EPM2AIP1, MVD, FOXK2, TRUB2, COQ4, YIF1A, SMARCD2, RPL27, MMUT, CENPQ, SPRYD3, LARS1,
COQ8A, TTBK2, SMG5, NUMB, TMEM208, SSBP1, FBXL9P, DHX8, TBL1X, PDXP, CHCHD3, ZNF668, ZNF646, SRF, PRCC, TXNL4B, PPM1F, DHX38, EIF4A1, PGD, MARCHF2, C2orf42, CDR2, TSACC, RFC5,
CCT3, PNPO, DDX19B, AARS1, NME1-NME2, NME1, BPGM, ATP5IF1, CCDC174, ETV5, DNAAF3, SPSB3, ORMDL3, MCL1, CRTC2, RNF26, HNRNPAB, ZBTB3, KDM1A, FDPS, ZMYM2, TCF19, SEC13, PRMT1, CCHCR1,
ATP6V1F, TSFM, SYVN1, SF3A3, SCAI, SNAP29, PI4KA, FASTKD1, CNEP1R1, CALCOCO1, TFPT, SLFN14, PRPF31, ERGIC2, CCAR2, ANKRD39, PPAN-P2RY11, PPAN, AK2, SPINK4, RAB11B, CEP350, TMEM102, ANP32E, UBXN6,
NGDN, MMACHC, CCDC163, C1orf159, PWWP2A, NFATC2IP, LENG1, POLR2J3, HNRNPA1, CFAP54, CBX5, ZNF774, ZC3H3, NPAS4, TRAPPC6A, NDUFS8, BLOC1S3, INCENP, RAB40B, GOLPH3L, BLOC1S5, ATP5MC2, CALR, TRIP4, C22orf39,
ZKSCAN1, JOSD2, COX7A2, LRRC45, DYNC2I1, CENPX, ABL1, KBTBD6, BRCA1, SFPQ, SDCBP2, KANSL3, TMEM60, PHTF2, PPP1R12B, GATAD2B, TCEA2, GSPT1, GLRX5, TCP11L2, BTG2, BRF2, TFB2M, JUP, CNST,
PAFAH2, DCTN4, CREB3L2, THAP7, SPNS1, RPS29, POGLUT2, BIVM, MSMO1, ZNF554, IFT56, RNF181, GBF1, ELOC, DDX18, SEC22B, NOL11, GLO1, CHAF1A, ZNF138, ZFYVE21, XRCC3, RAB4B, OPA1, NFKBIL1,
HSPA5, EIF3F, ATP6V1G2, YBX1, HNRNPL, LPIN2, INO80B, ABHD2, SYPL1, RINT1, MST1, ZNF497, WDR24, THAP5, DNAJB9, NEK2, DDX49, COPE, SIX5, PSMB4, PUF60, NUP153, CFAP20, TTC33, AIRIM,
SZRD1, PRPF40A, NMT1, MRPL16, KANSL1, GATAD2A, DCAKD, ARL6IP6, ZNF654, CGGBP1, VPS72, TMEM53, SYMPK, FOXA3, ARMH1, TTC1, PAF1, VCP, ST3GAL2, RTN4, NTAN1, ZCCHC8, ETF1, CSTPP1, ZDHHC16,
HNRNPUL1, EXOSC1, CDK11A, MRPS14, ABHD16A, UFD1, CDC45, UCHL5, RO60, GPR137, CLPB, CYTH2, ZNF684, RNF5, FAM32A, CCNC, AGPAT1, GBA1, ATP5MC1, UNG, TIMM50, PRPF18, ZMPSTE24, RGPD2, RGPD1,
NR1H2, CFAP43, CANX, ZNF785, TRNAU1AP, FAM149B1, EIF2D, ECD, SLC25A19, SLC25A44, RAF1, RPL12, PLPBP, LRSAM1, DNM1, CIZ1, XPC, TMEM115, LSM3, KLF6, VEZT, MAGOH, FGD6, CHD6, BDP1,
ARMC1, AGPAT5, PPP6R1, NFE2, KANSL2, HEXIM2, FNBP4, DNAJC25-GNG10, DNAJC25, MTMR14, CMIP, RPIA, LZTFL1, UQCC4, THAP1, RNF34, PHF12, CREB3L3, CCDC77, ZNF408, INPP5B, ARHGAP1, STX5, PSMA5, MPZL1,
GORASP2, USPL1, TMEM38A, SPRING1, SMIM7, RNFT2, PI16, HMGB1, WDCP, TOR1AIP1, SLC39A3, SCAF1, CCDC146, TMEM59, PPIP5K2, GIN1, VTA1, TPRN, NMBR, TOR1A, PRDX1, NDUFA2, MTMR4, IK, ZNF26,
NOL6, SSR3, SPHK2, RPL18, PPIA, CCT8, EIF3G, METTL13, ZNF74, MRPL2, KLC4, FOXJ1, RPL18A, RBM28, DRG2, SPTLC1, SECISBP2L, LINC02210-CRHR1, HABP4, ZNF165, HOMEZ, GALM, ZER1, TATDN2, RBM15,
MITD1, MICOS10-NBL1, MICOS10, GNAZ, POLR1H, MVB12A, ING4, FKBP8, FAM117A, ZC3HC1, TPX2, SEC62, PHB1, NUF2, SLC33A1, IPO4, BCL2L1, USP54, SMUG1, POLR2J, DYNC2LI1, GOT1, BNIP3L, ARF3, PCNX3,
MARS1, GGPS1, ARID4B, ARHGAP9, UBQLN4, PIH1D1, PDIA6, NOC4L, LAMTOR2, GOSR1, DDX51, CCNL2, TXNIP, MDM4, L3MBTL2, KCTD5, RPS19, NIP7, COG8, WHAMM, SREBF2, PLEKHG2, IFT172, RPLP0, B3GALNT2,
TTF2, SCAF11, RPL10A, POLD3, NUCKS1, MRPS10, GPATCH3, DMWD, SNAP47, PRADC1, PPP4R3B, PHF14, JMJD4, HSP90B1, GPN3, FAM216A, DHDDS, DDOST, CCT7, BRIX1, TNFAIP1, SRSF10, IFT20, BUB1, SOD2,
SKIC2, NELFE, LUC7L2, FMC1-LUC7L2, FMC1, DCTN2, ACAT2, TNRC6B, SUPT7L, SLC4A1AP, RPL37, FAM135A, SP3, RPS11, FBXW2, ZSCAN25, ZNHIT3, ZNF8, FZR1, YIPF4, PKP4, OGDH, KANK3, CCDC148, ZC3H10,
TMPO, TJP3, FAF2, ZNF775, TMEM18, ATP6V1E1, HINT3, FBXO5, ABCF2, TMEM9, NCOA4, INVS, FHIT, FAM185A, ERP44, BOD1, BBS12, MZF1, CDIPT, ZNF384, WBP2, UBE2T, TSC2, NTHL1, MTF2,
INTS5, YJU2B, BBS1, TUFM, SLC45A4, SH2B1, PPP2R5A, POLA2, MRPL55, FBXW9, FANCD2, UBXN11, SRRM3, SRFBP1, RPL36, RPA2, SLX9, AP2M1, SLC35B4, AP3D1, ACBD4, STXBP3, RC3H2, PSMD8, NUDT2,
KIF24, TCTN2, NUMA1, LRTOMT, KRR1, GRN, FOSL1, UNK, TTC4, SQLE, KIF3B, C16orf95, UBA52, TOMM40L, DYRK1A, ZFYVE1, RAD54L, MVK, HSCB, CHEK2, CD2BP2, CCDC137, AURKAIP1, AQP8, WDR77,
SELENOH, RUVBL1, RPS15, LCMT1, ERI3, CCNT1, ATP5PB, ANAPC15, USF3, TMEM205, PPP1R12C, KDM4D, FBXL19, CWC15, CCDC159, ZNF510, ZNF436, RBSN, MEA1, LATS1, KLHDC3, H2AC19, H2AC18, CREBRF, TARBP2,
PSMB7, PRICKLE4, PHKG2, MSTO1, LAS1L, IL6ST, FRS3, LEMD2, TSSK6, TIPRL, SNRPC, OSBPL2, OPA3, NDUFA13, MIA3, CRTC1, C12orf43, VMAC, SLC15A4, PAK1IP1, OXNAD1, NDUFA11, DPH3, CEP164, C6orf52,
SELENOI, ADGRF3, UBE4A, STK17A, MED23, HLTF, RBX1, MRPS31, C8orf76, ZBTB9, TOR2A, TMX2, TCTN3, STIL, SLC39A1, RPS6KB2, PRMT5, PCLAF, PANK2, NDUFA5, MEGF8, MED19, MCM10, CREB3L4, COMMD2,
COASY, ZNF584, UBALD2, RNF121, LOC100133315, INTS10, HMBS, TBPL1, SLC35B1, RNF139, RETSAT, PRPF6, PEX12, PCYT1A, KCTD9, CDCA2, ILF3, FDXR, EIF1B, AARS2, ZFAND2A, STPG1, SCP2, RALBP1, NIPAL3,
ZNF484, MORN4, JRK, GID8, DIDO1, TAF13, SCAND1, NAPA, LOC101927572, HERPUD1, ALKBH6, WASHC2A, STAT3, MRPS15, LAPTM4A, FICD, DNAJB5, ANKRD54, EXOSC4, WDR3, PNKD, MTRNR2L6, GDAP2, CDK5RAP2, AAMP,
RPS27, MRPS30, MAP3K7, USP31, NCBP2AS2, NCBP2, KMT5A, COQ7, ADPRHL1, WASHC5, TUFT1, POLRMT, PDCD6, NSMCE2, INTS1, ZNF324B, SLC25A11, RSU1, RNF167, KIAA1586, GRWD1, TRIM68, LRWD1, API5, ALKBH4,
YPEL2, XPO1, WASHC3, STAT2, SAP30L, SAP30BP, RRP15, RECQL5, PPP1R11, MTIF2, MSANTD4, MED20, MAP2K7, IFRD2, DEF6, CEP85, BYSL, ARL13B, SKIC3, SPC24, FBXO48, ARSK, APLF, ZAR1L, SGTA,
NHP2, MKRN2, ING3, C9orf85, BTRC, BRCA2, BAZ2A, ADD1, ABHD17B, SARS2, RBM4, NDUFV1, MRPS12, GTF2H4, FBXO46, CABIN1, ATP5MC3, AKIRIN2, USP20, TMEM222, TK1, SLC35E1, SH3GL1, PTPN4, PFDN5
